Transcription factor: ZNF30 (zinc finger protein 30)
Species: Homo sapiens
Database: ChEA3, ARCHS4 co-expression library
Content: the 300 genes whose expression follows the factor's most closely across public RNA-seq samples

Co-expressed genes (300):
OR52K1, CCNQP3, POLR2CP1, ACTR3BP5, CXADR, COX6CP11, SOX4, ZNF230, ZNF254, DYNLT3P1, MAP1B, PYGO1, MLLT11, GDAP1, RTN1, FAM234B, PGGT1B, TUBA1A, DAAM1, SOX11, MARCHF6, BAG4, SSBP2, TCF4, FNBP1L,
NAE1, TBL1XR1, PTBP2, GPRASP3, RBBP4, REEP1, LSM12, NRXN3, DPYSL2, GSTA4, ELMOD2, SRP9, CEP170, ZNF286A, UBE2U, EPHA5, RO60, MORF4L1, ELOVL6, FANCL, KLF3P2, TAAR2, MRPS21P2, ACTR3BP6, DCX,
FCF1P6, HDAC2, PCNAP1, PAFAH1B2, OR5I1, MORF4L2, RBFOX2, NEUROD6, NREP, MTF2, RPS2P25, ADNP, PFN2, H2AP, FXYD6, RPL31P52, STMN1, CYLC1, TSPYL1, CSRNP3, RUFY3, RPS20P33, TULP4, ETNK1, ORC3,
KIFAP3, ATAT1, RUNX1T1, CRMP1, PCMTD2, OR7E108P, MPPED2, UBE2V2, TP53BP1, MAPK1IP1L, CBR4, FAM117B, USP11, GPLD1, ZNF286B, BTF3L4, RNF133, BROX, AEBP2, EIF4E, HTR5A, GNG2, SBNO1, ZC2HC1A, WSB1,
SKP1, ANKRD46, TMEM33, BRD3, NUCB1, NUDT3, SAR1A, WNK3, CHMP4B, LAMP1, TUB, TLN1, FDFT1, TBCK, NTAN1P3, PPP1CB, SP4, MARK1, SULT6B1, MINK1, ATP6V1A, CNTNAP2, ACVR2A, NAA25, SRSF6,
B3GALNT1, FAM110B, SERINC5, UPF1, ELAVL4, ST8SIA2, TMTC3, KLHL7, LCLAT1, ATL1, CBX5, CNR1, FOSL2, NAP1L3, TRO, DCLRE1C, ADD2, PAPSS1, LRP10, JPT1, RANBP17, INPPL1, PDS5B, ENY2, PJA1,
CSNK1A1, ARID2, ZNF195, SNRPN, GPR12, HSDL1, MMP16, GRIA1, TTC3, EHBP1L1, IDH1, DNM2, PDZRN4, CAPNS1, ZNF260, WDR1, MOAP1, MYH9, RANBP6, ZDHHC15, UBA6, PSMC1P13, TMEM41B, GRINA, LYSMD1,
ANKRD10, LRIF1, CNOT7, GNAI2, DCC, ZNF627, BEX4, PRPF39, TMEM259, KBTBD6, MMS22L, PPP1R9A, MYO9B, PRKCSH, STH, SLX4IP, ZNF737, RAPGEF1, OGFR, ANXA11, PLEKHM2, FBRS, YWHAQ, SUPT6H, ZFAND6,
TIA1, PIAS1, PPP6R1, ZNF141, PHACTR2, PSMC6, KBTBD7, ENAH, GRIK2, ZNF649, FGF12, DCUN1D1, NR6A1, SUMO1, ZC3H10, PPP1R9B, RAB18, PGM2L1, TMEM35A, CIC, LRRC49, LIN7C, MOB4, OR2AE1, CNOT9,
NSL1, HSF2, VTA1, CDK5R1, CCT8, EFCAB7, L3MBTL1, TMEM209, OTUD3, VBP1, ACADVL, HNRNPUL1, KCNH7, ZNF33B, SLITRK1, ST8SIA4, SRGAP2C, MRFAP1L1, NFE2L1, KLHL28, KRTAP7-1, NSF, BLCAP, ZC3H7B, ZNF680,
MOGS, OBI1, SLC25A6P3, MRPL42, NFIA, POLI, HACD3, VEZT, RBM4B, ARL6, CD200, SLC38A10, TFE3, DERL2, ATAD1, ERF, ARHGAP28, RAE1, GPHB5, SZRD1, LYRM2, LRRC7, PLXNB2, ELF4, ANKMY2,
MAP2K2, GNB2, VDAC2P2, COPS8, RRBP1, INF2, PRDX3, MTCO3P12, CCDC112, NACC1, PCDHB2, NUP37, LRCH2, TUBB2A, REXO1, FLII, UBE2W, ATXN7L3, SET, ERBB4, MAPKAPK2, SCOC, PNPLA6, RAB5C, CTDNEP1
